# proteoglycan sulfotransferase activity

Organism: Sus scrofa
Source: Gene Ontology annotations
Aspect: molecular function
Evidence codes: IEA electronic annotation

Catalysis of the reaction: 3'-phosphoadenosine 5'-phosphosulfate + proteoglycan = adenosine 3',5'-bisphosphate + proteoglycan sulfate. A proteoglycan is a glycoprotein whose carbohydrate units are glycosaminoglycans.

Genes annotated directly (1):
- CHST3 (carbohydrate sulfotransferase 3): enables, IEA

Further genes annotated to more specific terms (24):
CHST1, CHST11, CHST12, CHST13, CHST14, CHST7, CHST8, CHST9, HS2ST1, HS3ST1, HS3ST2, HS3ST3A1, HS3ST3B1, HS3ST4, HS3ST5, HS3ST6, HS6ST1, HS6ST2, HS6ST3, LOC100522551, NDST1, NDST2, NDST3, NDST4

Identifier: GO:0050698
Synonyms: proteoglycan sulphotransferase activity
Parent terms: is a sulfotransferase activity
Child terms with annotated genes: chondroitin sulfotransferase activity (5); heparan sulfate sulfotransferase activity (15); keratan sulfotransferase activity (3); dermatan sulfotransferase activity (5)
